HLA-DPB1
Homo sapiens, miEAA, NPInter mature

microRNAs (5):
- hsa-miR-885-3p
- hsa-miR-651-5p
- hsa-miR-338-3p
- hsa-miR-34c-3p
- hsa-miR-136-3p
